apical plasma membrane
Rattus norvegicus, Gene Ontology annotations

The region of the plasma membrane located at the apical end of the cell.

Identifier: GO:0016324
Parent terms: is a plasma membrane region; part of apical part of cell
Child terms with annotated genes: brush border membrane (83); intracellular canaliculus (5); external side of apical plasma membrane (6); cytoplasmic side of apical plasma membrane (1); apical plasma membrane urothelial plaque (4); hinge region between urothelial plaques of apical plasma membrane (1)
Aspect: cellular component
Evidence codes: EXP inferred from experiment; IBA biological aspect of ancestor; IDA direct assay; IEA electronic annotation; IMP mutant phenotype; ISO sequence orthology; ISS sequence or structural similarity; TAS traceable author statement

Genes annotated directly (234):
- Cd9: located in, IDA PMID:17684062
- Cubn: located in, IDA PMID:19202329; IEA; ISO
- Kcna1: located in, IDA PMID:14602579
- Lrp2: is active in, IBA | located in, IDA PMID:10919857; IDA PMID:12519751; EXP PMID:18466341; IDA PMID:19202329; 3 more
- Gnat3 (G protein subunit alpha transducin 3): located in, IDA PMID:17495045
- Hax1: is active in, IBA | located in, IDA PMID:15159385
- Cldn4: located in, IDA PMID:17375208
- Egfr: located in, IDA PMID:15631999
- Naglt1: located in, EXP PMID:12590146; IEA
- Abcc2: is active in, IBA | located in, IDA PMID:10220572; IDA PMID:20404332; IDA PMID:28842383; IDA PMID:8599091; 3 more
- Itpr3: located in, IDA PMID:18005397
- Abcb1b (ATP-binding cassette, sub-family B member 1B): is active in, IBA | located in, IDA PMID:10748167; ISS; IEA
- Slc5a1: is active in, IBA | located in, IDA PMID:11831390; IDA (part of brain microvascular endothelial cell; part of brain) PMID:14986005; ISS; IEA; 1 more
- Atp2b2: located in, IDA PMID:16763047; IDA PMID:16803870; ISS; IEA; 1 more
- Slc14a2: located in, EXP PMID:16959825; IEA; ISO
- Slc6a8: located in, IDA PMID:12433955; IDA PMID:15702372; IEA; ISO
- Ptk2 (protein tyrosine kinase 2): located in, IDA PMID:12912913; IEA; ISO
- Hspa1b: located in, IDA PMID:16609151
- Aqp1: located in, IDA PMID:16133142; IDA PMID:18988797; IDA PMID:30705305; ISO
- Umod: is active in, IBA | located in, EXP PMID:379435; ISS; IEA; ISO
- Bmpr2: located in, IDA PMID:16271518
- Grk2: located in, IDA PMID:16899567
- Aqp2: is active in, IBA; ISO | located in, IDA PMID:11518698; IDA PMID:15037626; IDA PMID:15579502; IDA PMID:17804457; 5 more
- Oxtr: located in, IDA PMID:11456414
- Nox4: located in, IDA PMID:19536508
- Dsg1: located in, IDA PMID:10937559
- Jag1: located in, ISS; ISO
- Slc22a8: located in, IDA (part of choroid plexus epithelial cell) PMID:18619525; ISO
- Kcnb1: located in, IMP PMID:8978827
- Nherf2: is active in, IBA | located in, IDA PMID:11457882; IEA; ISO
- Cd81: located in, IDA PMID:17684062
- Slc3a1: is active in, IEA; ISO | located in, ISS; IEA
- Slc15a2: is active in, IBA | located in, IDA (part of choroid plexus epithelial cell; part of brain; part of kidney) PMID:12023509; IDA PMID:15056281; IEA
- Cd36: located in, EXP PMID:21610069; IEA; ISO
- Abcb4: is active in, IBA | located in, IDA PMID:10748167; ISS; IEA; ISO
- Pdpn: is active in, IBA | located in, IDA PMID:7851650; ISS; IEA; ISO
- P2ry1: located in, IDA PMID:11557527
- Slc19a1: is active in, IBA | located in, IDA (part of epithelial cell; part of jejunum; part of mucosa; part of colon; part of choroid plexus epithelial cell) PMID:21556118; IDA (part of choroid plexus epithelial cell) PMID:21737571; IEA; ISO
- Ctsb: located in, IDA PMID:12432075; ISS; IEA; ISO
- Slc12a1: is active in, IBA; ISO | located in, IDA PMID:19592485; ISS; IEA; ISO
- Slc1a1: is active in, ISO | located in, ISS; IEA; ISO
- Slc29a4: located in, IDA (part of brain microvascular endothelial cell; part of endothelial cell; part of brain) PMID:26376205; IEA; ISO
- Plec: located in, IDA PMID:12389737
- Igfbp2: located in, IDA PMID:10842239
- Stc1: located in, IDA PMID:11702003
- Slc28a1: located in, IDA PMID:12441131; ISS; IEA; ISO
- Slc20a2: located in, IDA PMID:19073637; IEA
- Aqp5: is active in, IBA | located in, IDA PMID:11773623; IDA PMID:12703553; ISS; ISO
- Ca4: located in, IDA PMID:8675662; ISO
- Slc5a7: located in, IDA PMID:12628461
- Slc26a4 (solute carrier family 26 member 4): located in, IDA PMID:11208611; IDA PMID:11274445; IDA PMID:12388388; ISS; 2 more
- P2ry2: located in, IDA PMID:11557527
- Kcnc2: located in, IDA PMID:9307441; IEA
- Nedd4l: is active in, IEA; ISO
- Cldn1 (claudin 1): located in, IDA PMID:22001439; IEA; ISO
- Aqp8: located in, IDA PMID:11436986; IDA PMID:16177191; EXP PMID:18059526; IEA; 1 more
- Trpv5 (transient receptor potential cation channel, subfamily V, member 5): located in, IDA PMID:11423563; ISS; IEA; ISO
- Atp6v1b1: is active in, IBA | located in, IDA PMID:17959750; ISS; IEA; ISO
- Si: located in, IDA PMID:8410378; IEA
- Gnat1: located in, IDA PMID:17495045
- Muc13: located in, IDA PMID:23517642; ISO
- Slc26a2: located in, IDA PMID:20369363; IEA
- Ezr: located in, IDA PMID:11457882; IDA PMID:11461930; ISS; IEA; 1 more
- Mpdz (multiple PDZ domain crumbs cell polarity complex component): located in, EXP PMID:11150294; IEA; ISO
- Hsp90aa1: located in, IDA PMID:15497505
- Slc22a1: located in, IDA PMID:15817714; IDA (part of brain microvascular endothelial cell; part of endothelial cell; part of brain) PMID:20477935; ISS; IEA; 1 more
- Slc10a2 (solute carrier family 10 member 2): is active in, IBA | located in, IDA PMID:8770054; IEA; ISO
- Ocln: is active in, IBA | located in, IDA PMID:22001439; ISO
- Stxbp3: located in, IDA PMID:14759605; IEA; ISO
- Atp7a: located in, IDA PMID:16081413; IDA PMID:16741141
- Atp2b1: located in, IDA PMID:18395836
- Lrrc15: is active in, ISO
- Atp1b3: located in, IDA PMID:9950762; IEA
- Slc9a8: located in, EXP PMID:12409279; EXP PMID:15522984; IDA PMID:15731506; IDA PMID:22088432; 3 more
- Fat1: is active in, ISO
- Slc22a3: located in, IDA PMID:15817714; IEA; ISO
- Pth1r: located in, IDA PMID:19608645
- Slc16a1: located in, IDA (part of brain microvascular endothelial cell) PMID:18619525; ISS; IEA; ISO
- Slc22a5: is active in, ISO | located in, ISS; ISO
- Hsp90ab1: located in, IDA PMID:15497505
- Casr: located in, IDA PMID:22517767
- Npc1l1: located in, IDA PMID:17135346; IEA
- Slc26a6: located in, IDA PMID:23869188; IEA; ISO
- Ripor2: located in, IDA PMID:24958875; IEA
- Slc9a1: located in, IDA PMID:23869188; IEA; ISO
- Gjb6: located in, IDA PMID:16077080
- Atp12a: located in, IDA PMID:11880279; IDA PMID:14749213; IDA PMID:15327400; EXP PMID:7560093; 3 more
- Stxbp2: located in, IDA PMID:22694344; ISO
- Abcc6: located in, IDA PMID:10692506
- Ca14: located in, IDA PMID:15928319
- Adgrg2: is active in, ISO | located in, IDA PMID:12420295; IEA; ISO
- Pdzk1: is active in, IBA | located in, IDA PMID:22904329
- Havcr1: located in, IDA PMID:16467126
- Gja1: located in, ISS; ISO
- Abcb5: is active in, IBA | located in, IEA
- Tmem174: located in, IDA PMID:35459732; ISS; IEA; ISO
- Clic5: located in, EXP PMID:17021174; IDA PMID:24285636; IEA; ISO
- Rab27a: is active in, IBA | located in, IDA PMID:17067543
- Slc7a5: located in, IDA (part of brain microvascular endothelial cell) PMID:11095508; IDA PMID:25089378; ISS; IEA; 1 more
- Slc26a3: located in, IDA PMID:11052990; ISS; IEA; ISO
- Slc34a1: is active in, IBA | located in, IDA PMID:9639577; ISS; IEA; ISO
- Ca12: located in, IDA PMID:23869188
- Abcb1a: is active in, ISO | located in, IDA PMID:19185004; IDA PMID:28842383; IEA; ISO
- Slc13a1: located in, IDA PMID:8765995; IEA
- Grm1: is active in, ISO
- Kcne4: located in, IDA PMID:18463315
- Slc4a2: is active in, IBA | located in, IDA PMID:22310983; IEA; ISO
- Septin7: colocalizes with, ISS
- Kcne1: is active in, ISO | located in, EXP PMID:19219384; IDA PMID:2154581; IEA; ISO
- Slc12a3: is active in, IBA | located in, IDA PMID:16554416; ISS; IEA; ISO
- Scnn1g: is active in, ISO | located in, IDA PMID:15075188; EXP PMID:8188647; IDA PMID:9118951; EXP PMID:9351815; 2 more
- Kcnj10: located in, IDA PMID:18395087
- Slc9a3: located in, IDA PMID:12907430; IDA PMID:20584908; IEA; ISO
- Atp6ap2: located in, IDA PMID:21321306
- Prkaa2: located in, IDA PMID:18256313
- Atp1b1: located in, IDA PMID:14749213; IDA PMID:15327400; IEA; ISO
- Cd44 (CD44 molecule): located in, IDA PMID:16786159; ISO
- Slc22a7: located in, IDA PMID:25904762; IEA; ISO
- Shank2: located in, IDA PMID:17244609; IEA
- Ap2a1: located in, IDA PMID:12703553
- Bst2 (bone marrow stromal cell antigen 2): is active in, IBA | located in, IDA PMID:12956872; IDA PMID:19273615; IEA
- Itgb3: located in, IDA PMID:21426865; IEA; ISO
- Trpa1: located in, IDA PMID:22207576
- Anxa6: located in, IDA PMID:12105190
- Slc5a11: located in, EXP PMID:17932225; IEA
- Slc5a8: is active in, ISO | located in, IEA; ISO
- Scnn1b: is active in, ISO | located in, EXP PMID:11352848; IDA PMID:11773057; IDA PMID:15075188; IDA PMID:9118951; 2 more
- Gm2a: located in, IDA PMID:10073593
- Cftr: is active in, IBA | located in, IDA PMID:11083465; IDA PMID:24598307; ISS; IEA; 1 more
- Sytl4 (synaptotagmin-like 4): located in, IDA PMID:15039459
- Rab14: located in, IDA PMID:18429929
- Nherf1: is active in, IBA | located in, IDA PMID:20404332; IDA PMID:21120533; IDA PMID:22872544; IDA PMID:22904329; 2 more
- Fas: located in, IDA PMID:12861046
- Atp6v0d2 (ATPase H+ transporting V0 subunit D2): located in, IDA PMID:15800125; ISS; ISO
- Slc16a2: located in, IDA (part of choroid plexus epithelial cell) PMID:18687783; IDA PMID:18687783; IEA; ISO
- Kcnk2 (potassium two pore domain channel subfamily K member 2): located in, IDA PMID:15261098
- Naaladl1: located in, IDA PMID:9388249; IEA
- Slco2b1 (solute carrier organic anion transporter family, member 2b1): is active in, IBA | located in, IDA PMID:18619525; IDA (part of choroid plexus epithelial cell) PMID:18619525; ISS; IEA; 1 more
- Slc9a2 (solute carrier family 9 member A2): located in, TAS PMID:11704563; ISS; IEA; ISO
- Tgfbr1: located in, IDA PMID:10590020
- Slc29a2: located in, IDA PMID:23639800; IEA; ISO
- Slc7a9: located in, EXP PMID:10506124; EXP PMID:16358225; ISS; IEA; 1 more
- Plb1: located in, EXP PMID:9442064; EXP PMID:9442065; IEA
- Slc22a19 (solute carrier family 22, member 19): located in, IDA PMID:16079298; ISO
- Hspa1a (heat shock protein family A (Hsp70) member 1A): located in, IDA PMID:16609151
- Slc23a1: is active in, IBA | located in, ISS; ISO
- Lzts1: located in, IDA PMID:12415013
- Scnn1a: is active in, ISO | located in, EXP PMID:11352848; EXP PMID:11773057; IDA PMID:16356937; EXP PMID:8188647; 3 more
- Slc15a1: is active in, IBA | located in, IDA (part of intestine) PMID:12023509; ISS; IEA; ISO
- Slc31a1: is active in, IBA | located in, IDA PMID:20699218; IEA; ISO
- Slc34a3: is active in, IBA | located in, IDA PMID:11880379; IEA; ISO
- Clcn3: located in, IDA PMID:12475763
- Wdpcp: colocalizes with, ISS
- Atp6v1b2: is active in, IBA | located in, IDA PMID:15013950; ISS; IEA; ISO
- Cspg4 (chondroitin sulfate proteoglycan 4): located in, EXP PMID:15504744; IEA
- Aspm: located in, IDA PMID:17534152
- Slc4a10: located in, IDA PMID:28280139; EXP PMID:31736772; IEA
- LOC134486712: located in, EXP PMID:21610069; IEA; ISO
- Podxl: is active in, IBA | located in, IDA PMID:11457882; IDA PMID:11461930; IEA; ISO
- Slc13a2: located in, IDA PMID:9691021; IEA; ISO
- Crb3: is active in, IEA; ISO | located in, ISO
- Il18: located in, IDA PMID:12032269
- Atp1b2: located in, IDA PMID:12562669; IEA; ISO
- Abcg2 (ATP binding cassette subfamily G member 2): is active in, IBA; ISO | located in, IDA PMID:18451542; IDA (part of choroid plexus epithelial cell) PMID:21737571; IEA; ISO
- Atp6v0a4: located in, IDA PMID:16352747; IDA PMID:17804457; IEA; ISO
- Kcnk1: located in, IDA PMID:12855359; EXP PMID:9843722; IEA; ISO
- Cd34: located in, IDA (part of metanephric podocyte) PMID:18319274
- Vamp3: located in, IDA PMID:7573412
- Prom1: is active in, IBA | located in, ISO
- Prom2: is active in, IBA | located in, IEA
- Slc7a1: located in, IDA (part of retinal blood vessel endothelial cell) PMID:19712052; IDA (part of brain microvascular endothelial cell) PMID:29247719; ISO
- Eps15: located in, IDA PMID:16625367
- Birc5 (baculoviral IAP repeat-containing 5): located in, IDA PMID:17982126
- Slc39a6: located in, IDA PMID:15867272; IEA
- Abcb11: is active in, IBA | located in, EXP PMID:11113123; IDA PMID:12370274; IDA PMID:17082223; IDA PMID:9545351; 2 more
- Slc24a4 (solute carrier family 24 member 4): is active in, IEA; ISO | located in, ISO
- Igsf5: located in, EXP PMID:12940823; EXP PMID:16118391; IEA
- Slc3a2: is active in, IBA | located in, IDA (part of brain microvascular endothelial cell) PMID:11095508; ISS; IEA; ISO
- Ddr2: located in, IDA PMID:15218324
- Fxyd1: located in, IDA PMID:12657675; IEA
- Cd55 (CD55 molecule (Cromer blood group)): located in, IDA PMID:12427125
- Slc22a2: located in, IDA PMID:15817714; IDA (part of brain microvascular endothelial cell; part of endothelial cell; part of brain) PMID:20477935; IEA; ISO
- Cacna1d: located in, IDA PMID:14637163; IDA PMID:17272350
- Ctnnb1: located in, IDA PMID:12960056
- Pappa2: located in, IDA PMID:26534937
- Ahcyl1: located in, IDA PMID:20584908; IEA
- Dsg2: located in, IDA PMID:10937559
- Mal: is active in, IBA; IEA; ISO | located in, ISO
- Kcnn4: located in, IDA PMID:12606302; IDA PMID:21868633
- Ceacam1: located in, EXP PMID:7774714; ISS; IEA; ISO
- Slc14a2_v3: located in, EXP PMID:16959825; IEA; ISO
- Rhcg: is active in, IBA | located in, IDA PMID:12138130; IDA PMID:12595489; IDA PMID:16144966; IDA PMID:16434569; 4 more
- Akr1a1: located in, ISS; IEA; ISO | part of, ISS
- Cyba: located in, IDA PMID:19536508
- Mtdh: located in, IDA PMID:15383321
- Prkab2: located in, IDA PMID:18256313
- Enpp3 (ectonucleotide pyrophosphatase/phosphodiesterase 3): located in, EXP PMID:11069764; EXP PMID:9096610; IEA; ISO
- P2ry6 (pyrimidinergic receptor P2Y6): located in, IDA PMID:11557527
- Erbb2: located in, IDA PMID:15499570; ISO
- Pdia3: located in, IDA PMID:11832422
- Slc2a2: located in, IDA (part of hypothalamus) PMID:11325341; ISO
- Clcnka: located in, IDA PMID:7814604
- Cd36l1: located in, EXP PMID:21610069; IEA; ISO
- Gabrp: located in, EXP PMID:17003036; IEA
- Akap7: located in, IDA PMID:15037626; ISO
- Prkaa1: located in, IDA PMID:18256313
- Kiss1: located in, IDA PMID:17503086
- Slc7a13: is active in, IEA; ISO | located in, ISS; IEA
- Rab27b: is active in, IBA | located in, IDA PMID:17067543
- Pdgfrb (platelet derived growth factor receptor beta): located in, IDA PMID:10550325
- Kcnq1: is active in, ISO | located in, ISS; IEA; ISO
- Muc4: located in, IDA PMID:15499570
- Atp6v0d1: located in, IDA PMID:16192400
- Slc34a2: is active in, IBA | located in, IDA PMID:12893629; IDA PMID:15564340; IDA PMID:22904329; IEA; 1 more
- Myrip: located in, IDA PMID:15039459
- P2ry4: located in, IDA PMID:11557527
- Asic5: is active in, IDA PMID:34549327 | located in, IEA
- Pllp: is active in, IBA | located in, IDA PMID:12871592; IEA
- Cacnb3: located in, IDA PMID:17272350
- Atp4a: located in, IDA PMID:17804457; ISS; IEA; ISO
- Stx4: located in, IDA PMID:14759605
- Lmo7: located in, IDA PMID:15140894
- Slc4a7: is active in, IBA | located in, IDA PMID:10662737; IDA PMID:10975418; IDA PMID:16144965; IEA; 1 more
- Slc22a12: located in, IDA PMID:21074513; IDA PMID:28679589; ISS; IEA; 1 more
- Muc1: located in, IDA PMID:19549898; IEA; ISO
- Rapgef4: located in, IDA PMID:18495799
- Il10ra: is active in, IEA; ISO
- Rapgef2: is active in, IBA | located in, ISO
- Hyal2: located in, ISS; ISO
- Hvcn1 (hydrogen voltage-gated channel 1): located in, IDA PMID:24935944
- Stk39: is active in, ISO | located in, IEA; ISO
- Slc2a1: is active in, IBA | located in, IDA (part of brain microvascular endothelial cell) PMID:18619525; IEA; ISO
- Slc22a4: located in, IDA PMID:27023905; ISS; IEA; ISO
- Myh9: located in, IDA PMID:24042022

Genes annotated directly: located in, ISO (69):
- Abca1 (ATP binding cassette subfamily A member 1)
- Abca7 (ATP binding cassette subfamily A member 7)
- Abcc1 (ATP binding cassette subfamily C member 1)
- Adam17 (ADAM metallopeptidase domain 17)
- Adcy10 (adenylate cyclase 10)
- Adrb2 (adrenoceptor beta 2)
- Ager (advanced glycosylation end product-specific receptor)
- Amotl2 (angiomotin like 2)
- Arhgef18 (Rho/Rac guanine nucleotide exchange factor 18)
- Atp1a1 (ATPase Na+/K+ transporting subunit alpha 1)
- Atp6v1a (ATPase H+ transporting V1 subunit A)
- Atp6v1g1 (ATPase H+ transporting V1 subunit G1)
- Cav1 (caveolin 1)
- Cblif (cobalamin binding intrinsic factor)
- Cd300lg (Cd300 molecule-like family member G)
- Cdh2 (cadherin 2)
- Cfap126 (cilia and flagella associated protein 126)
- Chrna7 (cholinergic receptor nicotinic alpha 7 subunit)
- Cldn22 (claudin 22)
- Cldn24 (claudin 24)
- Cldnd1 (claudin domain containing 1)
- Cntfr (ciliary neurotrophic factor receptor)
- Cripto (cripto, EGF-CFC family member)
- Dab2 (DAB adaptor protein 2)
- Epcam (epithelial cell adhesion molecule)
- Erbb3 (erb-b2 receptor tyrosine kinase 3)
- F2rl2 (coagulation factor II (thrombin) receptor-like 2)
- Fn1 (fibronectin 1)
- Gpihbp1 (glycosylphosphatidylinositol anchored high density lipoprotein binding protein 1)
- Il6r (interleukin 6 receptor)
- Kcnma1 (potassium calcium-activated channel subfamily M alpha 1)
- Kncn (kinocilin)
- Marveld2 (MARVEL domain containing 2)
- Mreg (melanoregulin)
- Mtcl1 (microtubule crosslinking factor 1)
- Myo7a (myosin VIIA)
- Nrg1 (neuregulin 1)
- Osmr (oncostatin M receptor)
- P2rx2 (purinergic receptor P2X 2)
- Pfkm (phosphofructokinase, muscle)
- Pip (prolactin induced protein)
- Pld1 (phospholipase D1)
- Prkcz (protein kinase C, zeta)
- Pten (phosphatase and tensin homolog)
- Sapcd2 (suppressor APC domain containing 2)
- Scarb1 (scavenger receptor class B, member 1)
- Sipa1l3 (signal-induced proliferation-associated 1 like 3)
- Slc16a8 (solute carrier family 16 member 8)
- Slc30a5 (solute carrier family 30 member 5)
- Slc39a10 (solute carrier family 39 member 10)
- Slc43a1 (solute carrier family 43 member 1)
- Slc47a2 (solute carrier family 47 member 2)
- Slc52a3 (solute carrier family 52 member 3)
- Slc5a12 (solute carrier family 5 member 12)
- Slc6a6 (solute carrier family 6 member 6)
- Slc9b2 (solute carrier family 9 member B2)
- Stk26 (serine/threonine kinase 26)
- Stx3 (syntaxin 3)
- Tek (TEK receptor tyrosine kinase)
- Tf (transferrin)
- Thy1 (Thy-1 cell surface antigen)
- Tjp1 (tight junction protein 1)
- Tjp3 (tight junction protein 3)
- Upk1a (uroplakin 1A)
- Upk1b (uroplakin 1B)
- Upk2 (uroplakin 2)
- Upk3a (uroplakin 3A)
- Ush2a (usherin)
- Vcam1 (vascular cell adhesion molecule 1)

Genes annotated directly: located in, ISS; IEA; ISO (59):
Abcc5, Abcg8, Ace2, Adcy8, Ajap1, Anxa1, Atp6v1e1, Atp8b1, Cdhr5, Cnksr3, Ctsk, Ctsl, Cybrd1, Dlg1, Dll1, Dpep1, Dram2, Dstyk, Duox1, Duox2, Ecrg4, Emp2, Gnas, Hpn, Kcne2,
Kl, Lct, Mpp3, Msn, Myo1a, Notch1, Palm2akap2, Pals1, Patj, Plpp1, Ptprq, Rab18, Slc11a2, Slc22a13, Slc22a18, Slc29a1, Slc2a5, Slc2a7, Slc36a1, Slc39a3, Slc39a4, Slc39a8, Slc44a4, Slc46a1, Slc47a1,
Slc4a5, Slc4a8, Slc5a2, Slc5a6, Slc6a18, Slc6a19, Slc9a4, Slco3a1, Zmynd10

Genes annotated directly: located in, IEA (12):
- Slc7a12 (solute carrier family 7 (cationic amino acid transporter, y+ system), member 12)
- LOC134485876 (solute carrier family 7 member 12-like)
- Slc1a5 (solute carrier family 1 member 5)
- Cd36l2 (CD36 molecule like 2)
- Abcg3l3 (ATP-binding cassette, subfamily G (WHITE), member 3-like 3)
- Slc7a12l1 (solute carrier family 7 (cationic amino acid transporter, y+ system), member 12 like 1)
- Mfsd4b3 (major facilitator superfamily domain containing 4B3)
- Dcxr (dicarbonyl and L-xylulose reductase)
- Pdzk1ip1 (PDZK1 interacting protein 1)
- Slco4c1 (solute carrier organic anion transporter family, member 4C1)
- Mgam2 (maltase-glucoamylase 2)
- Slc39a4l

Genes annotated directly: is active in, IBA (18):
- Abcg3l2 (ATP-binding cassette, subfamily G (WHITE), member 3-like 2)
- Abcg3l4 (ATP-binding cassette, subfamily G (WHITE), member 3-like 4)
- Cmtm8 (CKLF-like MARVEL transmembrane domain containing 8)
- Gbp6 (guanylate binding protein family member 6)
- Kiaa1614 (KIAA1614 homolog)
- Mal2 (mal, T-cell differentiation protein 2)
- Mip (major intrinsic protein of lens fiber)
- Pard3 (par-3 family cell polarity regulator)
- Pard6a (par-6 family cell polarity regulator alpha)
- Shroom1 (shroom family member 1)
- Slc12a4 (solute carrier family 12 member 4)
- Slc12a5 (solute carrier family 12 member 5)
- Slc12a6 (solute carrier family 12, member 6)
- Slc12a7 (solute carrier family 12 member 7)
- Slc12a8 (solute carrier family 12, member 8)
- Slc12a9 (solute carrier family 12, member 9)
- Slc17a5 (solute carrier family 17 member 5)
- Slc2a13 (solute carrier family 2 member 13)

Genes annotated directly: located in, ISS; IEA (4):
Cdc50a, Atp4b, Prkg2, Cib1

Genes annotated directly: located in, IEA; ISO (57):
Abcc4 Acy3 Amotl1 Ano1 Anxa13 Aqp10 C1qtnf5 Cdhr2 Ceacam20 Cldn25 Crb1 Crb2 Dpp4 Duoxa1 Duoxa2 Enpep Folr1 Fzd3 Fzd6 Hip1r Iqgap1 Itpk1 Lhfpl5 Mgam Mlc1
Nod1 Otoa Otog Pkhd1 Prkci Ptprh Ptpro Rab17 Rapgef6 Rdx S100g Shroom3 Slc16a3 Slc26a11 Slc26a7 Slc26a9 Slc2a9 Slc30a6 Slc38a3 Slc39a14 Slc4a11 Slc5a10 Slc5a3 Slc6a14 Slc6a9
Slc7a8 Sorbs2 Spef1 Tlr9 Tnik Trpv4 Vangl2

Genes annotated directly: is active in, IBA | located in, IEA; ISO (14):
Tmem235 Slc17a3 Gpr143 Slc17a2 Slc23a2 Amn Pard6b Shroom2 Shroom4 Tcirg1 Slc12a2 Trpm6 Tmem114 Slc17a4

Genes annotated directly: is active in, IBA | located in, ISS; IEA; ISO (6):
- Slc6a20a (solute carrier family 6 member 20a)
- Slc6a20b (solute carrier family 6 member 20b)
- Gp2 (glycoprotein 2)
- Abcg5 (ATP binding cassette subfamily G member 5)
- Plet1 (placenta expressed transcript 1)
- Slc17a1 (solute carrier family 17 member 1)

Shown not to apply (4):
- Slc12a6 : located in, ISO
- Numb (NUMB, endocytic adaptor protein): located in, ISO
- Flot2 (flotillin 2): located in, ISO
- Flot1 (flotillin 1): located in, ISO

Further genes annotated to more specific terms (27):
Ace, Anpep, Aqp7, B4galt1, C2cd2l, Cltrn, Drd5, Gna12, Gna13, Itln1, Kcna5, Lima1, Mttp, Pcmt1, Pemt, Pex19, Pik3cb, Pld2, Prkcb, Ptger3, Rapgef3, Slc27a4, Slc28a2, Slc28a3, Slc38a1,
Slc75a1, Slc7a11
